# Tonsil-L2-Dark Zone GCBC

Organism: Homo sapiens
Source: Enrichr library Azimuth 2023
Set type: marker genes of a cell type
Resource: https://azimuth.hubmapconsortium.org/

Genes (9):
WSPAR IGHV3OR15-7 EPHA10 GDF5 LINC02053 B4GALNT1 LINC00706 CPNE6 RSPO2
